# dorsal part of m2A

Organism: Mus musculus (genes given as human orthologs)
Source: Harmonizome dataset Allen Brain Atlas Adult Mouse Brain Tissue Gene Expression Profiles
Set type: tissue
Association: gene-tissue associations by differential expression of gene across tissues
Measurement: gene expression by in situ hybridization

High expression (1075):
AP1S2, AXDND1, SLC35A5, ZMYM6, CA9, GP1BB, FAM174A, LRIT2, SLX4IP, MYBPH, CLDN7, KIFC2, CFAP44, ONECUT1, GSTO2, LRRC43, GRM7, LOC728763, CXCR4, RDH10, DNAAF3, DUSP11, FBXL13, HELT, CCL28,
OR1N2, IL18RAP, FFAR2, SLCO4C1, TRIM21, GOT1L1, LRRC36, TMEM212, BATF3, ANKUB1, GJA1, BICD2, CCSER1, RIOK1, C4orf46, CFAP100, KAT8, SH3YL1, ZBTB7B, LAMP3, DNAH12, OPRL1, CHSY1, SBK3, DYNLRB2,
ZNF773, SPPL2C, NAP1L5, DOP1B, ZFYVE16, SEPTIN5, DZIP3, PISD, DNAH2, YTHDC2, TTC16, LDLRAD3, RAB9B, MIS18BP1, FEZ1, AMN1, PLSCR5, PPIL6, TTC7A, ZFP62, CUBN, AHCTF1, DRC11, SERPINE2, SLC2A4,
CACNA1S, DYNLT4, C20orf96, AK7, KCNMB1, OR51E1, FRMD4A, CCDC180, FXR2, LRRC46, MEIOC, TAS1R1, JPH2, OGFOD1, ALDOB, FLYWCH1, SLC2A2, RASSF9, PDLIM7, UBL4B, ATE1, FAM149A, BMP4, SGPL1, TTF2,
SRFBP1, KRT39, SIRAL2, COL16A1, CASP8, CMA1, PKIA, FDXACB1, SLC8A3, LIG4, ANGPTL4, KMT2E, ENTPD2, UBE2E1, RDH12, CEP162, NIM1K, TBCE, CCDC191, DDX21, DUSP2, SLC26A3, RHBDD1, RSAD1, PRR18,
SUSD2, TMEM117, SPAG8, CYP2J2, SPAG6, NPM3, DOK2, VWA5B2, MORC3, PRDX6, MYCBP2, C16orf46, OR13C8, RIC1, RPL10, FMO5, L3MBTL1, STAT6, IGDCC3, NPFF, OPHN1, MICB, MYO7A, PANK4, TBKBP1,
SMIM5, FBXO4, EFHC1, NIPSNAP1, BEGAIN, ADH4, TMEM33, OR4D6, CFAP157, COL15A1, RNASE12, TTC12, DLEC1, ZBTB2, SLC25A21, ANKRD10, FLNC, ZMYND10, DONSON, AASS, TSNAXIP1, ZSCAN26, ICMT, GDPD3, SNX30,
BMF, ANKRD2, LCN9, GPC5, SDAD1, EPHA8, CIMIP6, PTPN14, CACHD1, POLR1C, LOC728392, AGGF1, CLU, ZNF551, APOE, MAB21L4, CLK1, GALNT6, RAB31, ANKRD39, SRPK3, ELP4, MIA, CD83, SACK1B,
CCNL1, PDGFRA, CR1L, CFAP91, ADAM29, FGFR3, MMACHC, ADAMTS20, ZBTB39, RPL27A, CLNK, CYTH4, GABPB1, NFATC3, EFHC2, ACRV1, ALDH4A1, TTLL10, GZMA, USP9X, SEMA6A, C10orf53, HIGD1C, CEP128, BHLHE23,
LRRC8C, RWDD2A, SLC25A41, KRTCAP3, HOXB13, ZP2, SPATA18, KIDINS220, RFX7, TRIM66, CYP2F1, SELPLG, MAB21L1, SEPTIN3, SLC40A1, FAM227A, SLC10A6, STOML3, MLF1, RSPH14, SREBF1, TULP3, NUDT14, RRAGC, TM4SF1,
CCN5, CASC3, ORMDL1, GEN1, COX7B, ODAD1, OR10Q1, MOB3A, DRC2, RSBN1, NR2F2, STK25, NDRG2, ADAMTS10, PDXK, TMEM67, WBP2NL, ARMC2, MAEA, TNRC6B, AMT, LENG9, SLC35D2, BACE1, TEKT1,
TNFSF13, SPINK1, ADAD1, BACE2, CSF3R, NR2C2, PDAP1, FANCD2, WWTR1, ORMDL2, ADCY7, COMTD1, CASP6, AKNA, HACD4, ATG2B, LIMS2, MAP3K19, DNAH5, TMEM39A, IQCF5, D2HGDH, TMEM190, PNLIP, MMP27,
GPR171, GFRA3, DDR1, SEPTIN12, TRMT13, DNAH9, TCEAL7, HCRTR2, SH3PXD2B, EIF4A2, TFCP2L1, TWIST2, ATP4A, SLC61A1, RGS9BP, CCL1, PDLIM4, TTLL8, ELP3, SLC35E4, CDK5, CXCL2, LIPT1, XYLB, ENTPD1,
WFDC9, KBTBD2, MIPOL1, RXFP2, VWA3A, SOX9, NBR1, DVL1, FCN1, SLC25A29, FANCL, GPKOW, COL11A1, PGAP4, VAPB, HARBI1, DMAC2L, CPNE3, DRC1, DNAI3, LSM12, KLK3, NIPAL3, SERPINH1, SSMEM1,
ASL, BRMS1L, TMEM204, TMPRSS11E, TTYH3, DNAJC27, SPAG5, SLC26A5, HCAR2, TXNL4A, PELO, NNMT, GNAT2, SFT2D1, CLPB, DNAH6, C19orf44, LRRC52, CFAP141, SFXN4, MED28, CDK15, RHBG, ZNF804B, ST3GAL6,
RPL37A, PIK3C2A, H2AC15, MOK, ASB14, RPS16, MDM4, BBS9, RENBP, LOC100505767, TTC29, NKG7, GOLT1A, ARID4B, CFAP69, RBM28, SIT1, UBXN11, SECISBP2, MEMO1, OSCP1, EIF3I, AGPAT4, FBXO28, TNS4,
UCN, ETNK1, DPEP3, MCOLN1, GYS2, SCAMP4, SAXO2, LCTL, ICA1L, IGSF10, NYNRIN, VASH1, RPL26, THAP4, KLHDC8B, DYNC2LI1, NADK2, BARD1, MED12L, PTPRM, PGAP1, MTARC1, TTLL9, CD300C, CCDC187,
WWP2, TMEM8B, BRCA1, HEXB, GLRA3, SACK1D, SNRPD1, DCAF11, YARS2, GREM2, LIAT1, SLF2, C8orf76, NXPE4, NRAP, MICAL3, RAB3GAP1, SENP8, GUCY2F, ST8SIA3, RASIP1, CD9, DNAI2, SLC6A4, DMBX1,
EDNRA, LIPM, ANGPTL3, ZNF8, C11orf58, MID2, SRD5A1, FAAP20, RPL6, ACTL9, PRPF4, ARVCF, SPINDOC, TH, EP400, GSPT2, RTF1, OGFOD2, TSPAN6, OCRL, CCDC138, NFKBIL1, ZMAT2, BICDL2, PRRG1,
PDK3, GABRR2, OAT, AKAP14, KIAA0753, PFDN5, KLHL38, RAPSN, CDH5, LY6G6D, DNAI4, KCNK7, SERPINB8, LIF, C3orf18, HMBS, ATP13A5, IFT81, AGBL5, MINAR2, TTLL6, HGF, UBE2G2, URM1, RAB11FIP3,
MTNAP1, FRMPD2, NUBP2, FBXO25, PLXNA3, BIRC3, STX16, BNIPL, CRYBA2, FOXJ2, OR3A3, GPR174, DNMT3L, IGSF1, GIMAP4, MAP3K2, FEM1B, EIF1AD, MYOT, AGMO, MTA1, CASKIN1, ANGPT4, PLPPR1, ADORA3,
PAQR6, ARNT, HOXA9, MECP2, ZNF174, CLPS, SEMA3F, OR51F2, TM7SF3, SLC6A11, FTMT, MAP1S, MAPK15, CCDC97, MATCAP1, POFUT1, LONRF3, TMEM121, ARID1B, HNF4G, ANKS3, TRIM63, TGIF2LX, SCRIB, HDGFL3,
TLCD4, RASSF10, RPS6, ZNF358, GRXCR1, TBXT, PTGS1, GABRA1, AGBL2, VAMP5, MAPK6, AXIN2, HPF1, TMEM222, GPR17, CTRB2, CDHR4, AKAP7, TUBB3, BAHCC1, SEM1, RAN, BLOC1S2, SPAG4, MGRN1,
CHEK2, DOC2A, DTX1, RUNX2, SLC18A2, PRKAA1, CCDC89, RGMA, SLC17A9, CTRL, TAS2R16, TM2D3, BLZF1, DDC, ANAPC5, FOXJ1, AFDN, PAWR, NPR2, EPB41L4B, IL13RA2, EFCAB6, SETD5, TMEM170A, ZNF585A,
SLC22A17, TAF4, AURKA, PRSS50, AP3B1, RBM4, MYCBPAP, ACKR3, CD79B, TGDS, CFAP221, PTK7, PITHD1, TCERG1, TFAP2C, ONECUT2, EPHB1, POLG2, VSIG10L, ZNF511, CEP152, ROPN1L, SAMD4A, CLIP2, ATRIP,
SH3RF1, ZNF182, BPIFB4, TRAPPC11, SPIC, DNM1, HEATR3, MTMR4, CDKL4, SCARF2, DISP1, NT5C2, COL18A1, SCGN, CTBP1, HIPK1, MIOX, SPIN4, BPIFB3, WIPI2, KLF15, CRELD2, FADS2, KBTBD11, PLK5,
ZNF569, FXN, NAT10, CASP2, TBP, ARHGEF12, CHD8, PPP1R3A, DCLRE1A, ZMYM3, HJURP, KDM4C, HSF4, TEKT4, ADAM17, NBAS, AGR3, MTHFS, RIMOC1, SLC18A1, ZBTB7A, SLC35A4, PCDHGC4, KLHL36, PROX2,
SLC24A4, TRIM40, ECE2, ZNF91, LIN7C, ATAD3A, ARHGAP5, ELMOD3, IGSF8, AGRP, CCDC78, RRP15, RECQL5, OBI1, MAN2C1, ANKFN1, RGL1, ZNF354B, NKIRAS2, DACT1, CRB2, DNALI1, FBXL8, CDK12, TCTN2,
DNAH11, EVX1, SRSF3, UBXN10, PCDHAC1, CREB3L2, MED1, KIF20A, FXYD6, MCCC1, ENKUR, ITIH4, GPR19, CFAP52, ANAPC1, C8orf82, GLRA2, FGB, KBTBD12, EMC8, ETV4, RBM11, CCDC27, SIRT4, WDR77,
TSC22D1, TRAF3IP2, TLCD2, PCDHA3, OR13D1, RHBDD2, DNAJC5G, SPIDR, MORN5, TFPI, ABCB11, RPS4Y1, KLC1, PSMD14, HAP1, MAST1, LOC102723899, RPL17, ATP5F1A, FIBIN, ZBTB4, SLC1A6, WLS, RAD23B, WSB1,
ERGIC1, FAM135A, ACOT12, AOC3, EIF3G, ZNF566, RXRG, FERMT2, PLAAT1, SLC35E3, CNGA4, SSNA1, PPIF, CNN3, THY1, TMEM250, PNKP, SFRP4, WDR48, RNF166, GABBR1, ECRG4, GABPA, RAB33B, PTPN1,
ABCC10, POU4F1, FHL1, RARRES2, CEP112, GON4L, SHROOM1, CGREF1, REN, MAPK12, LFNG, CYS1, TRABD, FLOT2, DNAJC11, SNRPA1, PPP1R3D, DSG2, SH2B2, ODAPH, NECTIN2, RADIL, TAPT1, IGSF5, OR10W1,
KREMEN1, DCTN4, MAPK8IP3, MAB21L3, OR52D1, ACP7, SAXO4, CTNNA1, VGLL2, H2AZ1, HPDL, SYNJ2BP, ZNF664, FSIP1, GNAI3, KIF24, POLR3K, ITPKB, DCAF12L2, CDK9, ALG10, E2F6, SERPINA7, USP7, ZNF474,
DNAH14, CYTIP, HJV, UTP18, RXFP3, NKAIN2, GANAB, SSRP1, CRYBG1, SKA2, GJD3, ZNF595, RHOBTB1, GORASP1, TOR4A, TAF3, TSLP, SGMS1, E2F5, DDX56, GTPBP8, IRAG2, FKBP10, KRT40, KLKB1,
MIER1, CUL7, RGS17, NDUFA5, GAP43, USP2, DYNC2H1, CEBPA, CHD9, CYP21A2, S100A6, CDH13, CDKN2B, ATP6V1C1, VPS4A, RCAN3, C1GALT1C1, ADH1C, TMEM52, SRD5A3, CNR2, UBE2L3, STX17, PROM1, LILRB4,
PYGB, ALDH1A3, RAPGEF1, GINS1, CPA3, TMEM260, DEF8, RIPK2, C12orf60, ZNF280C, PHLPP2, LAX1, SPTSSA, BTLA, RDH14, USP29, APOC2, PHAX, THAP12, RGS18, SORBS3, ABRACL, PTPN21, CDKL1, TMEM238,
NPRL3, SLAIN1, CABCOCO1, GRN, CASP9, OBSCN, MBOAT7, DRD5, RNASE9, JADE2, SYS1, SLC10A2, SEMA7A, TPI1, MITD1, IL17D, KCNJ2, FBXO36, NLRC4, GNG5, H1-3, ATP2B3, RTCB, CAPSL, FAM89A,
SLC25A18, LETM1, ZC3H14, BCL10, NOL7, DLL1, MIP, CRACR2B, PLCG1, CHRDL1, ZFHX4, TSGA10, RFX1, NHSL1, DIP2A, B3GALT4, DNTTIP1, PRKRA, ARFGAP2, LSM6, ZNF467, SPOUT1, SOX5, KEAP1, BBOX1,
ZC3H12C, ID4, SLC35B1, EPCIP, LRG1, SOX15, GATA1, MKI67, PHPT1, STK36, DOCK6, SPECC1L, LRP6, KLK12, TDRD7, ARHGAP4, SLC22A23, ARMC3, ADGRF1, HSF5, IL36R, CNGA2, GFRAL, IFT46, PILRB,
DGKA, CACNA2D1, TNFRSF21, AMY2B, BCAR3, PINX1, DNAJB13, ATP13A1, ODF4, TAC3, FAM234B, CAPZA3, GTF2H3, ARX, LRP1, NOB1, OVCH2, TRIM17, MTARC2, NCAPD3, GABRR1, MAP3K8, FBXL9P, ZNF14, CNIH1,
ZMIZ2, TMCO1, NGB, CUL1, PRMT2, FANCI, LMF1, CHAF1A, SH2D7, TUBGCP3, AFP, TOM1L2, IFT70A, HDAC8, CBFA2T3, ZNF438, PRPF18, PTX4, PRPF38A, BNC2, PRKACB, MXD1, R3HDML, KCNIP4, SART1,
ANTXR1, SYT10, DNAH1, CHAF1B, MPP4, WAC, MS4A13, ATG2A, STARD4, SERPINF1, CDH24, UTP3, UBQLN2, TIMM13, RNF41, COL6A2, PCDHB16, STAT5A, ABCC4, CFAP161, SEC24A, ACSF3, SHC3, APP, MR1,
DUSP26, CNR1, DRC7, IDH2, AURKC, USHBP1, SUGP2, ERAP1, PSTPIP1, BIRC2, PREX2, PPFIA1, SLX4, ODAD2, SPATA22, QPCTL, LHFPL4, HDAC10, EBF1, HMMR, FREM2, YWHAG, PDE3B, OPRM1, TAAR2

Low expression (522):
FAM13C, PLAG1, MYLK4, EQTN, RPS6KB1, DNAJB11, NMT2, ADAMTS7, LYRM2, PPAT, C11orf24, ATP6V1B1, ACOT9, DDAH2, SLC4A11, ANKAR, NCF1, SYCP1, ISX, IL12RB2, MCRS1, OC90, AZIN1, GZMH, C3orf70,
SFTPA1, METTL13, SMYD4, EIF6, NANP, TMTC1, MMP20, SI, LSM11, MGST2, OR4B1, PPFIA2, GLTPD2, TMEM161B, SUGT1, ATF6, XCR1, GCAT, VRK2, ZCCHC24, PROZ, PDZK1IP1, CFAP119, SEC16B, PPP1R9B,
NCOA2, ARB2A, TLCD3A, COXFA4L3, RNF167, TAP1, PSMB7, BCL7C, S100A14, CUL4A, MCEE, SWSAP1, SCMH1, C1orf35, RBP4, ACY3, NMI, SPTLC1, ZSCAN20, SMAD4, PRKD3, LUM, NUDT17, EIF3B, WDR13,
FBRS, SERPINA6, TRMT10C, SYCN, CD7, SARS2, RAPGEF3, MLEC, IL6R, TDRD9, PLEKHO2, GSTM4, RFTN2, NOL11, RBSN, KLK8, KRT80, IBTK, ABRA, GRHL1, DMRT2, ZCCHC8, KCNK15, CFAP107, CEP290,
ADGRA2, CTSE, C2CD4C, DVL2, OLFML2B, KLK7, TARDBP, RCC1L, GPR143, ZNF317, PPM1L, BCHE, PHTF2, CGRRF1, MAP2, SLC25A20, NOAZFP, TBC1D9, USP1, DHX40, PEAK1, XKR4, FKBP14, RTN4RL1, PCDHB15,
GIT1, TIMM50, PGM5, PWP1, GBP7, PNPLA1, CD4, ATP6V0A4, NCSTN, VIPAS39, ZNF507, KLHL31, ADGRG4, FYB2, ELOVL3, XRCC6, REEP6, COQ10B, SOFU1, KRCC1, RPAP2, MRPL44, CCR1, EDA2R, RRP36,
ATF4, CSTF2T, CMIP, ZNF623, MMP19, ACTG2, KGD4, CAP1, SPATA21, HP1BP3, PFKP, PLA2G2C, ATP1A1, NAF1, MRPL33, LY6E, APBA2, UPP1, SORBS2, LIMA1, TBL3, PABPC1, TSSK1B, SLC25A45, APOC4,
MRPL43, FBXO46, HEYL, ASTE1, KPLCE, HIRA, ZC3H18, ECE1, CLCA1, RABGEF1, MAPK4, CIMAP1D, LNPK, TMEM116, ZDHHC18, BTAF1, ETV2, UGT2A3, CDK5RAP1, FOXD2, CRTC2, CSRNP2, MAIP1, RETREG1, CSNK2A1,
LUC7L, CAVIN2, CCL21, TEX264, HNRNPU, THRSP, XPO5, SPMIP3, MND1, VILL, RAB32, RAB5IF, ASIC5, MAP3K9, LONP1, APOB, BBLN, CNTD1, RAB3GAP2, NFIA, INPP5B, SERINC1, POLE2, EXOSC6, TTC13,
ITIH2, TSLIG3B, RBAK, MRGPRX3, NAB1, IQCE, IKZF3, MTMR7, MAP7, ACSM3, NARS2, TRIB1, BIK, RBM22, ERCC3, ZNF148, SHB, MED26, PKD2, USP16, RMND1, KRT24, MKNK2, GDI2, HYAL3,
MARK2, PAX2, TBR1, PYCR1, MSH4, GPN2, YAP1, GYPC, PDZK1, KLF3, BRI3BP, C1QTNF7, SLC6A17, H2BC10, TEX56P, NFKB1, TFDP1, SCN11A, BUD23, PLEKHA1, INSIG2, SIPA1L3, ARF6, EGLN1, DLGAP1,
GBA2, LEFTY1, BOLA3, FYCO1, ORC4, F2RL3, OTOL1, POLR1B, FAM167B, HSD17B12, ARHGAP24, RUNDC1, ST6GALNAC6, SEL1L3, SLC4A5, ZNF296, HERPUD2, OR2V2, PLPPR4, GGT7, TNNI2, FOXR2, DARS2, IRF2, PPP1R3G,
DYDC1, EIF3A, LDLRAP1, SELENOS, NMRK1, LRRC73, RHOH, LCMT2, IL40, SIGLECL1, TUSC2, RASGRP4, ATP5PO, BCL2L11, OTOP3, TXNRD2, DLAT, CHRNA3, KIN, PDPN, NDUFB7, MRPL12, SIAH3, SPTBN4, COPE,
FAHD1, LGR4, TBX2, KRT25, UHRF2, ZKSCAN3, DNAH10, REPS2, ADAD2, ABHD12, SYTL5, R3HDM1, BORCS7, MMRN2, PRRT4, PTGDR2, BRPF1, CMPK1, SLC27A5, CRTAP, SLC22A3, CSNK1A1, IQGAP2, TSHZ1, TOR1A,
SLC10A3, SKIC2, SLC7A10, SEPTIN6, OLFM1, C19orf47, B9D1, ADCY1, TEX35, HARS2, PPP1R3C, CEP95, CXCR3, RNF40, NRIP3, GNB1, RALB, IKBKB, NDUFAF4, STUB1, TSC22D2, AUNIP, TRPC6, EVC2, CCHCR1,
FNDC11, MMP9, LBR, ANAPC11, PDE6H, KIF3B, GPR4, SCN4A, COMT, B3GNT2, NUDT22, MBNL2, STXBP6, TRIM54, CUZD1, ARID3A, MFAP4, WDR76, ARHGEF9, MED7, CHCHD6, RNASE1, MRPS12, FBXL20, XKR5,
PTGER4, DLGAP4, PHYHIPL, GPR158, SLC39A6, PRMT6, ABHD17C, BMP8A, AIF1, AFG3L2, BRAP, METTL6, LRRC71, SLC35G1, CDC37, TRIB2, MDFIC, B4GALT5, TSPAN31, CLTRN, SSC5D, MYOF, BDKRB2, ALDH16A1, MEPCE,
SIAH1, UBIAD1, SESN2, TMEM38B, C2orf69, CTLA4, MEN1, PACSIN1, ZNF32, SLC35B3, YJU2B, NOL4, ORC5, USP6NL, B4GALT3, THBS1, NIBAN1, ANKRD22, USP15, ARHGEF18, CCR3, LUC7L2, CALU, IQCC, SAFB2,
KHDRBS1, TCIM, COCH, DDIT4, CWC27, KLHL12, MMP21, HTRA4, ZNF672, CA4, NABP2, CENATAC, RPL18A, C8A, RASGEF1B, C1orf53, MAPK8IP2, ACSL4, COG2, PPP2CA, APOA2, JAML, TTI2, LRRC61, ZGRF1,
SLC25A22, KCNRG, GGH, JPH1, LSM4, BCL2L13, THBS2, MORC1, TADA1, CDK11A, CLMP, GLMP, PRR15, OR11A1, HAT1, ADORA1, FABP2, NR4A1, ATP6V1G3, FOXF1, GSTK1, LRRC58, SOX30, SP7, PAK6,
CYP2U1, NSD1, SLC75A1, DNAJA1, BTBD3, PWWP2B, STARD8, IL27, TAS2R39, MYOZ1, DDX27, ASB12, SP110, NTMT1, PHF21A, DMAP1, MTMR6, BFSP1, TMEM88, LENEP, MOXD1, NINJ1
